congenital disorder of glycosylation Ih
Xenopus tropicalis, Alliance of Genome Resources disease annotations

A congenital disorder of glycosylation I that is characterized by gastrointestinal symptoms (diarrhea, vomiting, feeding problems with failure to thrive, protein-losing enteropathy), edema and ascites (including hydrops fetalis), hepatomegaly, renal tubulopathy, coagulation anomalies due to thrombocytopenia, brain involvement (psychomotor delay, seizures, ataxia), facial dysmorphism (low-set ears and retrognathia), pes equinovarus, and muscular hypotonia and has material basis in heterozygous mutation in the gene encoding dolichyl-P-glucose:Glc-1-Man-9-GlcNAc-2-PP-dolichyl-alpha-3-glucosyltransferase on chromosome 11q14.

Identifier: DOID:0080560
Synonyms: ALG8-CDG; ALG8 CONGENITAL DISORDER OF GLYCOSYLATION; CDG1H; CDG IH; CDGIH; congenital disorder of glycosylation 1h
Parent terms: is a congenital disorder of glycosylation type I; is a autosomal recessive disease
Evidence codes: IEA electronic annotation

Associated genes (1):
- alg8 (ALG8, alpha-1,3-glucosyltransferase): implicated via orthology, IEA based on ALG8 (Hsa)
